Organism: Homo sapiens
Source: CellMarker 2.0
Tissue: Rectum
Condition: normal

Marker genes (1):
- IL2 (interleukin 2): experiment (PMID 33359089)

Cell type: CD8+ T cell, Rectum
Cell Ontology: CL:0000625
Papers: Single-Cell Transcriptional Survey of Ileal-Anal Pouch Immune Cells From Ulcerative Colitis Patients. Gastroenterology 2020 (PMID 33359089)
